# response to purine-containing compound

Organism: Sus scrofa
Source: Gene Ontology annotations
Aspect: biological process
Evidence codes: IEA electronic annotation

Any process that results in a change in state or activity of a cell or an organism (in terms of movement, secretion, enzyme production, gene expression, etc.) as a result of a purine-containing compound stimulus.

Genes annotated directly: involved in, IEA (5):
- ADA (adenosine deaminase)
- ADORA1 (adenosine A1 receptor)
- ADORA2A (adenosine A2a receptor)
- CREB1 (cAMP responsive element binding protein 1)
- TRPM2 (transient receptor potential cation channel subfamily M member 2)

Further genes annotated to more specific terms (55):
- NT5E (5'-nucleotidase ecto)
- HCN4 (hyperpolarization activated cyclic nucleotide gated potassium channel 4)
- VGF (VGF nerve growth factor inducible)
- P2RX2 (purinergic receptor P2X 2)
- KCNE1 (potassium voltage-gated channel subfamily E regulatory subunit 1)
- ENPP1 (ectonucleotide pyrophosphatase/phosphodiesterase 1)
- KCNQ1 (potassium voltage-gated channel subfamily Q member 1)
- WT1 (WT1 transcription factor)
- SLC26A3 (solute carrier family 26 member 3)
- PER1 (period circadian regulator 1)
- TRPC3 (transient receptor potential cation channel subfamily C member 3)
- AQP1 (aquaporin 1)
- PDE3A (phosphodiesterase 3A)
- AKAP6 (A-kinase anchoring protein 6)
- DUOX1 (dual oxidase 1)
- CRHBP (corticotropin releasing hormone binding protein)
- ABCC9 (ATP binding cassette subfamily C member 9)
- AKAP9 (A-kinase anchoring protein 9)
- RAPGEF3 (Rap guanine nucleotide exchange factor 3)
- CRTC2 (CREB regulated transcription coactivator 2)
- AQP8 (aquaporin 8)
- P2RX3 (purinergic receptor P2X 3)
- ITPR2 (inositol 1,4,5-trisphosphate receptor type 2)
- HCN2 (hyperpolarization activated cyclic nucleotide gated potassium and sodium channel 2)
- TLR7 (toll like receptor 7)
- DGKQ (diacylglycerol kinase theta)
- NPR2 (natriuretic peptide receptor 2)
- P2RX7 (purinergic receptor P2X 7)
- RYR1 (ryanodine receptor 1)
- P2RX5 (purinergic receptor P2X 5)
- P2RY11 (purinergic receptor P2Y11)
- TRPM4 (transient receptor potential cation channel subfamily M member 4)
- NDUFS4 (NADH:ubiquinone oxidoreductase subunit S4)
- CFTR (CF transmembrane conductance regulator)
- DMTN (dematin actin binding protein)
- CRTC3 (CREB regulated transcription coactivator 3)
- RYR2 (ryanodine receptor 2)
- AHR (aryl hydrocarbon receptor)
- DUOX2 (dual oxidase 2)
- P2RX4 (purinergic receptor P2X 4)
- KCNJ11 (potassium inwardly rectifying channel subfamily J member 11)
- CRTC1 (CREB regulated transcription coactivator 1)
- CITED1 (Cbp/p300 interacting transactivator with Glu/Asp rich carboxy-terminal domain 1)
- CIB2 (calcium and integrin binding family member 2)
- HCN3 (hyperpolarization activated cyclic nucleotide gated potassium channel 3)
- CASQ2 (calsequestrin 2)
- P2RX1 (purinergic receptor P2X 1)
- P2RX6 (purinergic receptor P2X 6)
- P2RY1 (purinergic receptor P2Y1)
- PDE2A (phosphodiesterase 2A)
- HCN1 (hyperpolarization activated cyclic nucleotide gated potassium channel 1)
- RAP1A (RAP1A, member of RAS oncogene family)
- FBN1 (fibrillin 1)
- RAPGEF2 (Rap guanine nucleotide exchange factor 2)
- P2RY12 (purinergic receptor P2Y12)

Identifier: GO:0014074
Parent terms: is a response to nitrogen compound
Child terms with annotated genes: response to caffeine (3); response to ATP (17); response to cAMP (30); response to cGMP (7); cellular response to purine-containing compound (4)
